microRNA set: POU2AF1
Species: Homo sapiens
Database: miEAA, TransmiR Transcription factors precursor

microRNAs (5):
- hsa-mir-10396a
- hsa-mir-3648-2
- hsa-mir-4485
- hsa-mir-663a
- hsa-mir-6784
